Dry Eye Syndromes
Homo sapiens, Harmonizome dataset DisGeNET Gene-Disease Associations

Link: https://www.disgenet.org/browser/0/1/0/C0013238
Set type: disease
Association: gene-disease associations curated from genetic association studies
Measurement: genetic association by data aggregation from genome-wide association and other genetic association studies

Genes (155):
IFNG, TNF, PPARG, LEAP2, CP, CSF2, TLR4, PLTP, NOD1, PTGDS, SPDEF, HAMP, BRCC3, TRPV1, RPS6KA2, ELOVL1, CES1, IGFBP3, RMDN3, HCFC1, IL1A, IL6, CFTR, MUC16, THBS1,
INS, CSF1R, HLA-C, TGFB3, CNTN3, DEFB4B, IL17A, HTN1, AIRE, HSP90AA1, SOD1, SSB, RO60, DNASE1, NLRP6, NSD2, AR, NR3C1, TLR8, MAP1LC3B, JAG1, RMDN1, EGFR, KIR2DS1, TMTC3,
CTSS, EGF, TGFB2, LCAT, CHIA, LGALS3, ATG5, TAC1, KIR3DL2, IL13, BPIFA2, DEFB4A, BHLHA15, MMP9, SPRR2A, RGN, CA6, NLRP3, SPZ1, ITGAM, STAT3, PAX6, PRG4, IL10, CLU,
ADIPOQ, CRP, TLR10, POMC, MUC1, PPARA, GPT, ACAT1, PRR4, ACE, MZB1, RPS6KA1, IL5, CREBZF, BCL2, TGM1, IL18, TRIM21, PPP1R11, IGF1, VDR, ESR1, MUC5AC, CCL3, HMGB1,
CCL2, MAPKAPK2, AQP5, NOD2, KIR2DS2, SERPINH1, TGM2, MPI, SFTPD, TGFB1, CASP8, P2RY2, GOT2, CCR5, RPS6KA3, HLA-DRB1, ITGAL, GSTP1, HLA-DRA, CRISP2, ICAM1, SQSTM1, CD47, TRPM8, TBCE,
CCL19, AATF, MYD88, PHETA1, MTHFR, BDNF, CCR7, ALB, PRSS55, PTGS2, ITGB2, CD207, SOAT1, SYBU, RMDN2, IL33, TIMP1, IL1B, HPGDS, MUC7, CCL21, VAMP8, ADCYAP1, OSM, SPRR1B,
SCRN1, ELOVL4, PPP1R15A, NFAT5, TMSB4X
